Organism: Homo sapiens
Source: DisGeNET, all sources
Class: Disease or Syndrome

Score 0.1 to 0.3 (1):
OPA1

Score below 0.1, mostly text-mined (15):
MFN2 OPA3 WFS1 ERG SLC14A1 SSBP1 PHLDA2 MED12 OPTN IMMT KIF1B PACC1 OPA4 CCDC50 DNM1L

Disease: Dominant hereditary optic atrophy
UMLS: C4551508
